# Tbx2 (T-box 2)

Organism: Mus musculus
Source: RegNetwork

Targets (11):
- Mycn (Mycn proto-oncogene, bHLH transcription factor)
- Ezh2 (enhancer of zeste 2 polycomb repressive complex 2 subunit)
- Myh6 (myosin, heavy polypeptide 6, cardiac muscle, alpha)
- Ctnnb1 (catenin beta 1)
- Msx2 (msh homeobox 2)
- Nppa (natriuretic peptide type A)
- Cdkn1a (cyclin dependent kinase inhibitor 1A)
- Hdac1 (histone deacetylase 1)
- Mitf (melanogenesis associated transcription factor)
- Gja1 (gap junction protein, alpha 1)
- Cdh1 (cadherin 1)
